PRKAR2B (Homo sapiens): relations recorded in MSigDB transcription factor motif sets

PRKAR2B has its expression controlled by FOXF2; LEF1; MAZ; MEF2A; PAX4; STAT5A; STAT5B.